Organism: Homo sapiens
Source: Harmonizome dataset TISSUES Text-mining Tissue Protein Expression Evidence Scores
Set type: tissue
Association: protein-tissue associations from automated text-mining of biomedical literature
Measurement: association by text-mining

Genes (1640):
TP53 AKT1 CASP3 NOTCH1 ANXA5 HRAS MTOR CD19 BAX TYMS BCL2L1 CD7 CD34 TAL1 CCND1 EGFR TNFSF10 CDK4 TGFB1 CASP8 CDKN1A NANOG FN1 CD4 ABL1
PTEN ASRGL1 ESR1 CDKN2A NUP214 BIRC5 ABCB1 IFNA1 CDH1 TNF BCL2 SRC PARP1 DNTT CDK2 NR3C1 HDAC9 ASNS BCL2L11 LMO1 XIAP JUN KRAS IL2 ERBB2
MMP2 CDK6 IL7 CD9 FPGS CD44 TCF3 IGF1 NRAS CD33 LYL1 CD22 CSF2 DCK FADD PCNA ICAM1 CASP9 FLT3 CD24 PRKDC SOX2 MYC CD58 MVP
PTGS2 CHL1 FASLG TG TFRC MDM2 NOTCH3 MMP9 IL1B IGF1R NOTCH4 CCND3 SINHCAF TLX1 PBX1 LGALS4 ATM FUT4 INSR BCR CXCL12 ERBB3 ZNF207 ALPG ALPL
ALPP GLB1 FBXW7 CHEK1 MCRIP2 CD40 PROM1 CDKN1B INS DHFR PGR HSPA4 H3-3B H3-3A CD40LG GAPDH TOP1 PMAIP1 TOM1 ABCC3 H3-7 NCAM1 FGF2 ITGA5 DNAH8
RB1 CCNB1 VEGFA ABCC1 KLF4 IL3 TIMP2 RUNX1 BRAF IL4 MAML1 CXCR4 MUC1 PLK1 IL6 CD38 ABCG2 TPCN1 ODC1 LMNB2 SLC5A5 IGF2 CPNE7 HSP90AA1 YY1
ESR2 HDAC1 PIK3CA H2AX LYN MORN1 SREK1 CD80 EEF1A1P6 RET ETV6 MYB ZHX2 PNP KPNA6 REL SRSF1 POU2F1 GALNT1 FOS TF ERCC1 NFKBIA FLT1 TIMP1
XPA JAK3 ELANE EEF1A1 CD5 GSTA1 THY1 STAT3 FGF1 DECR1 RPS6KB1 PRMT8 MTAP AURKB ASB15 ITGA4 NGF MAPK8 LCK NKX2-5 GSTA3 GSTA4 GSTA2 MET SETD7
NFIC NFIX ZNF146 BCL11B B4GALNT1 EIF4EBP1 STAT1 CD86 PCDHGA12 MAPK3 AIFM1 SEBOX SOD2 CDC42SE2 PHF8 DNMT1 NUBPL NOL6 GMEB2 PLAU MRPS12 CSF3R VCAM1 RNASE1 LTA
MCL1 NUP210 TGFBR2 IL1A TAT HMGB1 STIL PPP1R15A CD46 NOTCH2NLA TLX3 RASSF1 MTCH1 NOTCH2 GART RBM47 MGMT IL2RG REC8 ZNF157 QSOX2 SLC22A16 P4HA3 CHST14 BGLAP
TERT PNPT1 SLC2A1 FTL PMPCB MLLT1 CRLF3 ACTG1 CDH2 HLA-B IL2RA TAPBP F2 MMP1 PTCH1 CRKL ACP3 GJA1 DACH1 ACTB GATA3 ERBB4 PLG HIF1A MNX1
APAF1 FTH1 ARIH1 GNL2 PCNT LGALS7 BLNK MCM9 PLEKHB1 COQ2 EIF2AK3 BUB1 AR MMP14 CHUK EXOC4 CASKIN1 UTP14A CAV1 LGR5 ALB TAL2 WNT3A PDGFB CREB1
TRAC ITGA2 CD55 LPO RASEF CFLAR BRF1 ATP2B3 RAB1A IGH RARS1 ADA ITPR3 ITGA3 GPR146 CAT AUP1 XRCC6 AK6 CTSS ERCC2 SYK LGR6 GUSB IGLV2-23
ITPR1 RAD51 CALM3 CALM2 SLC25A28 CALM1 PPARG MRFAP1 TYR MYCN LGALS7B RPL38 FYCO1 CALR CADM1 CD59 AURKA AIFM3 GADD45A HNF4A SKP2 GFAP TUBA1A RPS11 GPR107
IRS2 FARSB WT1 BRCA1 RUFY1 JAK2 BIRC3 SOX4 ETS1 PDXK MCOLN1 TNS1 ID1 TLR4 HLA-C HAVCR1 TRIB2 CAP2 GGH TYMP SELE RELA SLC29A1 CASP2 DNMT3B
PANX1 IFNAR1 GMEB1 HBQ1 CASP10 HMMR VPS52 STAT6 DIABLO EVPL IRS1 KLF10 CFTR CDC20 KDM1A AASDHPPT FARS2 NMBR CR1 HLA-A QSOX1 DOT1L PNO1 RBP2 HIC2
OPCML SST BRD4 OXA1L UXS1 AP2B1 HBA1 ATR ST8SIA6 NF1 OSGIN2 SAT1 KRT14 BNIP3 TGFB2 CSDC2 HMBS GSTP1 PHB1 MX2 KRT8 KDM8 C1QBP TRPM6 HBA2
NKX3-1 IKZF2 JAK1 ITGAL CYP1A1 ARV1 FYN DDX43 LY6H RAG2 TYRO3 AKT2 WDR35 IKZF1 COIL EPC2 CDK1 IFNGR2 CDCA3 PHF6 COQ8A TGFB3 CASP7 KDM7A RAB40AL
MRPS7 JAG1 RPL37A TJP1 CHKA PDGFRB IGFBP3 KRT18 CREBBP MCM2 TSPO GIMAP5 MMP3 G6PC3 CDKN2B IVL JAG2 CTSD COX7C RUNX2 B3GAT1 XRCC1 PPFIBP2 ANXA2 SMN2
IQGAP3 PLA2G1B AXL MERTK NES PTPRC RAG1 CALML5 SNRPE CDC42 PAX5 CD63 CD177 SNRPN NOS3 GNL3 MC1R ABCC4 GLUL CA7 PAX2 CBX8 MLH1 IGFBP1 CCL25
LMO2 MMP13 RTP2 HOXA10 HNRNPL NFIB RPL13 TMEM132D GLIS2 C19orf48P IGFBP2 BMP2 PML ABCB4 CD83 NFIA EFNA5 MLXIP HLA-E GABRB3 ITGAM FOXM1 C1QTNF1 PTPN11 CD276
RAB33A DUSP14 SON FKBP4 UBE2Q1 MUTYH DNM2 LGALS3 H4C3 H4C2 H4C1 H4C6 H4C5 H4C4 H4C12 H4C11 H4C9 H4C8 IGFBP6 FILIP1L H4C15 GATA6 CEACAM1 H4C14 NXPH1
FGF19 MAP3K20 H4C13 H4C16 AREG ARL17B NBR2 SLC29A2 GCN1 WNT16 HES4 YY2 DPP4 C1R TBATA CXCL8 POMC SLC49A4 PLK2 EZH1 DSG2 PTPA PRPS2 TNFRSF13C DUT
KDM4D THAP1 GPR34 IPO4 ENTPD5 GLO1 CCR7 ITGA6 PLAT UTF1 UNG TLR7 S100A10 BSND ASF1A GALNT6 TBL3 LOX TSPAN7 NTM DLC1 FGFR2 NID1 GRPR SSBP3
FAS DAXX CYP1A2 KMT2A VWF FES CDK7 NUP155 GRIK4 ATP2B2 NAA10 SMC4 FER RAC3 SP6 TNFSF13B DUX4L4 DUX4L9 CD37 HJURP BTBD9 RAC1 MECOM KRT13 VCL
RPL23A DDX41 CTPS2 KCNH2 KITLG CD81 ATP5F1B GJB2 OCA2 TCF12 MKKS MIB1 ALK MTR EPOR CYP1B1 TSG101 CHPF MAPK9 HDAC11 FAM120B ZBTB16 ID3 HSPA1B CTAGE1
PNLIPRP1 ATP4B HSFY1 HSFY2 GCLM EZH2 TOP3A IFNB1 EP300 ATP6V1C1 VDR DPP9 MAPK14 XRN2 DSCR8 TMEM200C TMEM200A NOX3 PDGFRA RBPJ LGALS1 ABCC13 CIRBP TRAF3 SLC22A1
PLCG2 TAF12 CTCF RHD HSP90B1 PKD1L3 DKK3 CD68 TRMU SERPINB9 LAMB2 EPHA2 SPRY3 CAP1 CEP290 PSMA5 MIR100 CXCL10 FBXO43 HPRT1 CA9 COL1A2 LGALS8 E2F1 TYK2
RPL27 AFP VRK2 VAV1 PLCG1 TBCD CCR5 CALCA CYLD SIN3A NUAK2 PRMT2 NELFB AICDA KLK2 MVD RPH3A PCSK6 BECN1 NGFR RAB11FIP1 NMI CDC123 SULT1C2 TET1
RHOJ LIG1 GATA2 CITED1 DGKG ELAVL3 NFKB1 HBG2 RAB5C CDT1 EPCAM HNMT PTHLH CDA ERVW-1 CBL PREB GRB2 BTK DGUOK ACOT1 PTPRD CD2 IGHV3-30 PTPN12
CD247 DCTD TOP2B DTYMK GZMB ATIC KNTC1 PSMB5 CD3G NT5E SMPD2 TK1 SPN PPIA BACH2 IMPDH2 CASP6 PRF1 APOBEC3G TXN CD82 IGHD3-10 WAS STYK1 NFKBIB
DDX51 ITK TNFRSF10A NFAT5 IMPDH1 POU2F2 CARD17P MME FAF1 CD28 LCP2 CD79B ICAM3 CD53 LMNB1 ATL2 SATB1 RGS16 CD47 CTPS1 CRK CCNT1 METTL9 TMPO LAT
IL4R PEG10 TPMT PDE6D STAT5A B2M ADK CCR4 GZMA AKAP8 TNFRSF1A MOGS C1GALT1C1 UHRF1 APBA1 AVEN CENPV LIG4 ULBP2 TNFRSF10B P4HB SELL EIF3M HSPA8 JUND
CD1B ATRIP CD69 RASGRP1 IGHV4-39 PTPN3 FCER2 GBGT1 MSH2 DHODH DUSP1 CR2 PTPN1 SPIB NAA20 OR10A4 OAT BATF TMEM11 NPM1 CAST SLC28A2 HCK TRAF4 VIL1
CACNA2D4 PAK2 CD1A SMPD1 CDKN2D GDI2 BCAR1 HSP90AB1 NUCLEOLIN KLRC3 IRF2 UGCG ZNF43 EZR RNASEL LYNX1 ARHGAP44 BCL2L10 SRSF5 TARS1 SERPINH1 MTX3 NBPF10 CCAR1 TRIM5
CILK1 INPP5D NBPF9 NBPF15 SH2B3 IGLV7-43 EHMT2 ABL2 SLCO3A1 IKBKB NFYA PRIM1 FYB1 NFIL3 FASTK ADAM15 CCR9 ZFAT GZMH FUT7 AMBP KHDRBS1 EGR1 FOLR2 COLGALT1
ABCA2 GRIN3B CDC25C CCL3L1 ARHGDIA HBZ TMEM123 FOLR1 SRSF7 YWHAE CTRL CLNS1A CD72 CAPN2 BID GNG8 HLCS RIPK1 MSN EIF2AK4 CNOT9 VPS50 ST6GAL1 HRG PTK7
PNMA6A CCND2 FKBP5 CYTH1 MUS81 CDK9 EIF2AK2 CAMKV TAPT1 MAP2K4 TXNIP HRK CNTLN HCFC1 PHB2 NMT1 PACSIN2 SLC35G1 HS6ST3 RNLS CD244 RELB BPIFC UBE3B CSPG4
IGHV4-34 STIM1 MSRB2 FKBP1A C6orf120 ANXA1 SF3A3 DOK1 ZNF708 PIGF SIT1 ESRRA SIGLEC9 CCRL2 CABS1 STAT5B FBXO6 DNAJA1 MIA2 TRIM39 PFKFB2 RANBP1 EIF3I BIRC2 ECHDC3
DNTTIP1 ZNF18 ADAM17 PLEK APBB1IP GADD45GIP1 LRP1B SIGLEC10 CXCR1 SKAP1 GRM8 EDC4 MMP28 PRR5L HTRA2 APOBEC3H PIM2 CNTN2 CD3D NFKBIE DRG2 NKX6-1 SLC2A14 MAP4K1 NUMA1
NFATC2 PIF1 POLR2J PPP1R13L WDR82 PRDX5 FUT8 ETS2 PSMB8 TNFSF8 ST6GAL2 GRAP2 DHX32 HOXB8 APOBEC3D IKBKG EPHA3 MIR17 GCAT ZNF33A CTU2 SLC1A7 PTK2B ABCE1 SLC5A6
RECQL4 IER2 LDB3 RASA1 ADORA3 BST2 SGMS1 GNLY SLURP1 PPAT SLC4A3 EIF4G1 MSRA AKAP1 ORAI1 IL10 MCM4 HOXB5 CLEC16A NT5C2 PRKCA EIF4E CD226 MKRN3 MTHFD1
HEXIM2 CHERP ZNF16 LGALS9 RCAN1 PAFAH2 PRKAR2B DCLRE1C VRK1 TENT4A MCM6 ST6GALNAC4 APRT STRN3 PTPRA SDHC DYNC1H1 AK3 TCERG1 PFKFB1 GLRX EPHB6 SLC19A1 VPREB1 ZFP36
PPP1R10P1 EBF1 DNMT3A HECA SLC28A1 SET RCSD1 CD74 CXCR5 NUP88 FBXO10 MAG GLIPR1 EHMT1 KCNN2 EIF4G3 DPP8 PPP3CA USP16 TNFRSF25 SLC14A2 MMUT KAT5 MIR22 CCKBR
EED IL1RN ASB1 CCT2 PWP1 PPP2R5C PRKD2 B3GALNT1 NUDT1 MAPRE1 UPP1 POU2AF1 ADAM28 LAT2 AOX1 SDHD VTCN1 U2AF2 C1GALT1 PPP3R1 SDHB TMSB4X KLRK1 LHX4 SELENBP1
CAND2 CST7 POLR2F CD6 PPP2CA GHITM PALM2AKAP2 H2AC14 H2AC7 H2AC12 H2AJ REV3L DEK UCK1 MACROH2A2 TMEM53 UCKL1 PPP6C UCHL3 PLAGL1 H2AC17 H2AB1 H2AB2 H2AZ2 GRAP
ADCY2 H2AC11 ATP2A3 PPP5C H2AC8 H2AC4 TXK POLB SPHK2 DDN PPP3CC RHBDD1 PDS5B PPP2CB MED28 SELPLG PTPRF PLD3 LUC7L3 SIGLEC14 PPIB DOCK2 PPEF1 GAB2 SCYL1
MAPK15 CCL3 TXNRD3 MACROH2A1 RAC2 MAT2A HNRNPU ASXL1 PPP1CB BTNL9 UCK2 USP11 RBM25 PRAP1 ULBP3 GNG12 DMWD TSC22D3 PSMG1 AKT1S1 IL16 SNRNP27 PTS YRDC MAP4K2
MTMR1 C4A PPP3CB OSGEP NUCKS1 DIDO1 RAD21 ISG20 ARHGAP8 ITGB2 PPP1CA SRGN ALG3 PRKCB MOAP1 GLYCAM1 DOCK5 CHML SNED1 CLTA PPP1CC KDM1B CAMK4 NCS1 RPP21
KLF2 IL7R CES1 BTN3A2 CDC50A SRSF4 CCNF MRPL12 CXCR2 TNFRSF13B STARD3 MAP4K5 IRF4 MTO1 NFYB CACNA2D3 H3-5 PTGDR MAT2B CCL15 MAPK1 URI1 CSN1S1 CD99 LTF
PTPN6 ZNF195 RBSN RDX ZNF347 LEF1 FLNB MZF1 APOBEC3B HS6ST2 SP1 MICA HINFP DGKZ CYFIP2 PTGFR DNAJB1 RO60 CANX PDPK1 VDAC1 TSPAN1 BTG2 CFL1 RORA
PPP4C IGBP1 STAT2 MBP NME1 MMP25 GIN1 GNB1 MAPK11 ADAM7 GUCA1B MAPKAPK2 AATF MIR187 TSPAN8 PROCR CXCL6 NFKBIL1 PXN VAMP7 HMGB2 PSEN1 ELAVL1 HMGA1 POLD1
ANXA6 ILF3 PTPRCAP SMAD7 PKN1 SSB PPIF MT4 PTPN22 BIRC7 HNRNPA1 ULBP1 SLC17A9 RNASEH2A SMARCA1 CTLA4 KCNK2 MGAT4C MTRR NFATC1 CSK RRM1 TLE3 AHCY HINT1
CD8B IRF1 TIAL1 CISH FDX1 NFKB2 RANGAP1 ESYT1 GSDME PDLIM7 CD1E SFTPA2 CSNK2A1 MLLT10 MINK1 H2BC26 H2BC18 H2BC9 H2BC5 CHAT H2BC1 FUT2 ABCA3 DNASE1L3 CIP2A
RAP1B SRRM2 MMP16 TARS2 HEMGN ABCB7 SSBP2 ZSCAN1 UBIAD1 HLTF CDK10 H2BC7 H2BC4 CARS1 RERE SYVN1 GNE CPSF4 SOCS2 SMARCD3 DCXR AKAP17A SOS1 HIF1AN MSLN
KPNA2 RDH5 BOC MAD2L1P1 SEZ6L2 GRHL1 PRKACB IFNA21 NCOA1 PLA2G4A TKT POLDIP3 TPI1 MED10 RAB11B CYP51A1 ZFX IFNA17 SCN3A TARP ALDH4A1 GUK1 KLRF1 RAN PSME1
PDE8A MAD2L1 HLA-G TWIST2 HIVEP1 RHOU DHPS ADAM10 SOS2 CD151 TBX1 MTX1 AVP PGLS RFC2 RRAS GRIA4 RBMXL1 CXCL13 SUMO1 SLC67A1 CCL19 SFTPA1 HOXB7 MACROD1
CCR6 BCL2L2 CERS5 SFN WNT10A AKAP9 CD96 F8A1 F8A2 HDAC2 DDX6 ATAD2 EEF2 SOCS3 MPIG6B IRAG2 NDST1 FUT1 TCL1A HSPA6 HDAC3 XRCC4 IL32 ANP32A KIR3DL3
MAN2C1 RAB3IP MARS1 ERC1 CD1C CMPK1 DLK1 SEL1L GNS MGAT4B TRIM45 RASSF5 KIF5B FCHSD2 MYBL2 CFH PARG ASGR2 SCN8A ST3GAL2 PDZK1IP1 DGCR8 RBMX TAGLN2 PICK1
ASGR1 MIR146A RNH1 GADD45B UEVLD MIR210 IL2RB H1-3 IFNAR2 NRCAM SPEN EHD1 HEY1 CCL21 GHRH MGAT4A SARS1 CEACAM3 ISG15 BMX SLCO1A2 SFMBT1 BCL10 RBM15 FBXO17
MX1 CDC37 NCCRP1 EPHB4 CCL20 RHOA MCM8 DEDD PIM1 ZFYVE9 GFI1B EIF5A BBC3 LTB4R DTX1 CDKN1C BCKDHB HOXB6 USH2A ZMPSTE24 C3AR1 IDI1 SLC11A1 TNFSF9 AGK
ETV4 PRDX1 CBFA2T3 TYROBP TEP1 PDE7A PDCD5 HES2 FUT3 GNGT1 PIAS2 SPRY4 ITGAX DLL4 SLC5A8 AFF1 RCOR1 HES5 PRDX6 SLC1A5 BTC MPO SH2D1A RPL22 MADD
CACNA1B SPI1 AMFR FBLIM1 CCR1 KIR3DL2 UBE2N EEF1A2 GRM1 CDKN2C PDE4C ADAM8 RRM2B CUL5 BCL2A1 CUL1 APOB PTGES3 CRAT PLAUR TOX HIVEP2 IL1R1 KCP TNNT3
SLC17A8 FURIN KMO CNTN5 MGAM FAU HADHB NPAT UBC POU4F3 NCOA3 MEF2C BNIP1 CENPC IL11 LDHB TICAM2 NAA50 MNT A4GALT EFNB1 TDG RPS27A TRAF1 AP1M2
DFFB EGR3 NFU1 TXNRD1 TRADD CHRM2 MPZL1 AHRR EFNB2 NAPSA HAX1 HSD3B2 MAP1LC3B EGLN2 WRNIP1 ABCC5 AKAP11 SLC30A5 ENDOG EXOC6 CDC25A ARHGDIB DAP3 PDCL E2F4
NKX2-1 ITPA PODXL SMAD6 AIP RAPGEF1 AP2M1 PTK2 FANCB ACAA1 OPRPN SIX6 FKBP2 PDE4A HEBP2

Gene list: acute lymphoblastic leukemia cell
Lymphocytic leukemia cell that is marked by an abnormal increase in the number of lymphoblasts, that is characterized by rapid onset and progression of symptoms which include fever, anemia, pallor, fatigue, appetite loss, bleeding, thrombocytopenia, granulocytopenia, bone and joint pain, and enlargement of the lymph nodes, liver, and spleen, and that occurs chiefly during childhood. (BRENDA Tissue and Enzyme Source Ontology, BTO_0000731)
